Organism: Drosophila melanogaster
Source: Alliance of Genome Resources curated wild-type expression

Genes expressed here (88):
- al (aristaless): (embryonic stage 14, RNA in situ); (embryonic stage 15, RNA in situ); 2 more
- alpha-Catr (alpha-catenin related): (embryonic stage 13, RNA in situ); (embryonic stage 14, RNA in situ); 2 more
- aos (argos): (embryonic stage 13, RNA in situ); (embryonic stage 16, RNA in situ); 2 more
- AOX3 (Aldehyde oxidase 3): (embryonic stage 13, RNA in situ); (embryonic stage 15, RNA in situ); 2 more
- ase (asense): (embryonic stage 14, RNA in situ); (embryonic stage 16, RNA in situ); 2 more
- BicD (Bicaudal D): (embryonic stage 13, RNA in situ); (embryonic stage 16, RNA in situ); 2 more
- Bili (Band4.1 inhibitor LRP interactor): (embryonic stage 15, RNA in situ); (embryonic stage 13, RNA in situ); 2 more
- bru3 (bruno 3): (embryonic stage 14, RNA in situ); (embryonic stage 15, RNA in situ); 2 more
- bsk (basket): (embryonic stage 14, RNA in situ); (embryonic stage 16, RNA in situ); 2 more
- CG10064 (uncharacterized protein): (embryonic stage 14, RNA in situ); (embryonic stage 16, RNA in situ); 2 more
- CG11883 (uncharacterized protein): (embryonic stage 16, RNA in situ); (embryonic stage 13, RNA in situ); 2 more
- CG12869 (uncharacterized protein): (embryonic stage 14, RNA in situ); (embryonic stage 13, RNA in situ); 2 more
- CG13043 (uncharacterized protein): (embryonic stage 15, RNA in situ); (embryonic stage 13, RNA in situ); 2 more
- CG13318 (uncharacterized protein): (embryonic stage 16, RNA in situ); (embryonic stage 15, RNA in situ); 2 more
- CG13643 (uncharacterized protein): (embryonic stage 16, RNA in situ); (embryonic stage 13, RNA in situ); 2 more
- CG14253 (uncharacterized protein): (embryonic stage 15, RNA in situ); (embryonic stage 13, RNA in situ); 2 more
- CG14868 (uncharacterized protein): (embryonic stage 16, RNA in situ); (embryonic stage 15, RNA in situ); 2 more
- CG14968 (uncharacterized protein): (embryonic stage 13, RNA in situ); (embryonic stage 16, RNA in situ); 2 more
- CG15544 (uncharacterized protein): (embryonic stage 13, RNA in situ); (embryonic stage 14, RNA in situ); 2 more
- CG17572 (uncharacterized protein): (embryonic stage 14, RNA in situ); (embryonic stage 16, RNA in situ); 2 more
- CG18135 (uncharacterized protein): (embryonic stage 14, RNA in situ); (embryonic stage 13, RNA in situ); 2 more
- CG31036 (uncharacterized protein): (embryonic stage 15, RNA in situ); (embryonic stage 16, RNA in situ); 2 more
- CG32137 (uncharacterized protein): (embryonic stage 16, RNA in situ); (embryonic stage 14, RNA in situ); 2 more
- CG3257 (uncharacterized protein): (embryonic stage 15, RNA in situ); (embryonic stage 14, RNA in situ); 2 more
- CG3618 (uncharacterized protein): (embryonic stage 16, RNA in situ); (embryonic stage 15, RNA in situ); 2 more
- CG3961 (uncharacterized protein): (embryonic stage 15, RNA in situ); (embryonic stage 14, RNA in situ); 2 more
- CG4133 (uncharacterized protein): (embryonic stage 13, RNA in situ); (embryonic stage 15, RNA in situ); 2 more
- CG42663 (uncharacterized protein): (embryonic stage 15, RNA in situ); (embryonic stage 14, RNA in situ); 2 more
- CG42749 (uncharacterized protein): (embryonic stage 13, RNA in situ); (embryonic stage 15, RNA in situ); 2 more
- CG45263 (uncharacterized protein): (embryonic stage 16, RNA in situ); (embryonic stage 15, RNA in situ); 2 more
- CG6569 (uncharacterized protein): (embryonic stage 13, RNA in situ); (embryonic stage 14, RNA in situ); 2 more
- CG6847 (uncharacterized protein): (embryonic stage 14, RNA in situ); (embryonic stage 15, RNA in situ); 2 more
- CG7381 (uncharacterized protein): (embryonic stage 13, RNA in situ); (embryonic stage 14, RNA in situ); 2 more
- CG8726 (uncharacterized protein): (embryonic stage 14, RNA in situ); (embryonic stage 16, RNA in situ); 2 more
- CG9395 (uncharacterized protein): (embryonic stage 14, RNA in situ); (embryonic stage 15, RNA in situ); 2 more
- ChT (Choline transporter): (embryonic stage 14, RNA in situ); (embryonic stage 15, RNA in situ); 2 more
- cpo (couch potato): (embryonic stage 13, RNA in situ); (embryonic stage 15, RNA in situ); 2 more
- Cpr65Ec (Cuticular protein 65Ec): (embryonic stage 15, RNA in situ); (embryonic stage 13, RNA in situ); 2 more
- ct (cut): (embryonic stage 15, RNA in situ); (embryonic stage 14, RNA in situ); 2 more
- Cyp6a13 (Cytochrome P450 6a13): (embryonic stage 13, RNA in situ); (embryonic stage 15, RNA in situ); 2 more
- DCX-EMAP (Doublecortin-domain-containing echinoderm-microtubule-associated protein): (embryonic stage 14, RNA in situ); (embryonic stage 13, RNA in situ); 2 more
- Dll (Distal-less): (embryonic stage 17, in situ reporter) PMID:26472170; (embryonic stage 12, immunohistochemistry) PMID:26472170; 14 more
- dnd (dead end): (embryonic stage 13, RNA in situ); (embryonic stage 16, RNA in situ); 2 more
- ems (empty spiracles): (embryonic stage 14, RNA in situ); (embryonic stage 15, RNA in situ); 2 more
- EndoB (Endophilin B): (embryonic stage 15, RNA in situ); (embryonic stage 16, RNA in situ); 2 more
- Ets65A (Ets at 65A): (embryonic stage 15, RNA in situ); (embryonic stage 14, RNA in situ); 2 more
- eyg (eyegone): (embryonic stage 13, RNA in situ); (embryonic stage 14, RNA in situ); 2 more
- Fatp2 (Fatty acid transport protein 2): (embryonic stage 14, RNA in situ); (embryonic stage 16, RNA in situ); 2 more
- Flo1 (Flotillin 1): (embryonic stage 13, RNA in situ); (embryonic stage 14, RNA in situ); 2 more
- for (foraging): (embryonic stage 13, RNA in situ); (embryonic stage 14, RNA in situ); 2 more
- Gdi (GDP dissociation inhibitor): (embryonic stage 16, RNA in situ); (embryonic stage 14, RNA in situ); 2 more
- Glut1 (Glucose transporter 1): (embryonic stage 16, RNA in situ); (embryonic stage 14, RNA in situ); 2 more
- GstD8 (Glutathione S transferase D8): (embryonic stage 14, RNA in situ); (embryonic stage 13, RNA in situ); 2 more
- hebe (hebe): (embryonic stage 16, RNA in situ); (embryonic stage 14, RNA in situ); 2 more
- Hs3st-A (Heparan sulfate 3-O sulfotransferase-A): (embryonic stage 15, RNA in situ); (embryonic stage 16, RNA in situ); 2 more
- IFT46 (Intraflagellar transport 46): (embryonic stage 15, RNA in situ); (embryonic stage 16, RNA in situ); 2 more
- in (inturned): (embryonic stage 15, RNA in situ); (embryonic stage 14, RNA in situ); 2 more
- kat-60L1 (katanin p60-like 1): (embryonic stage 15, RNA in situ); (embryonic stage 13, RNA in situ); 2 more
- kraken (kraken): (embryonic stage 15, RNA in situ); (embryonic stage 14, RNA in situ); 2 more
- ktub (king tubby): (embryonic stage 13, RNA in situ); (embryonic stage 14, RNA in situ); 2 more
- Kua (Kua): (embryonic stage 13, RNA in situ); (embryonic stage 15, RNA in situ); 2 more
- lush (lush): (third instar larval stage, in situ reporter) PMID:11729153
- nSyb (neuronal Synaptobrevin): (embryonic stage 13, RNA in situ); (embryonic stage 16, RNA in situ); 2 more
- nudC (nudC): (embryonic stage 14, RNA in situ); (embryonic stage 13, RNA in situ); 2 more
- nw (narrow): (embryonic stage 14, RNA in situ); (embryonic stage 15, RNA in situ); 2 more
- Obp19c (Odorant-binding protein 19c): (third instar larval stage, in situ reporter) PMID:11729153
- Obp28a (Odorant-binding protein 28a): (third instar larval stage, in situ reporter) PMID:11729153; (embryonic stage 15, RNA in situ); 3 more
- Obp56b (Odorant-binding protein 56b): (third instar larval stage, in situ reporter) PMID:11729153
- Obp56c (Odorant-binding protein 56c): (third instar larval stage, in situ reporter) PMID:11729153
- Obp56d (Odorant-binding protein 56d): (third instar larval stage, in situ reporter) PMID:11729153
- Obp56e (Odorant-binding protein 56e): (third instar larval stage, in situ reporter) PMID:11729153
- Obp56g (Odorant-binding protein 56g): (third instar larval stage, in situ reporter) PMID:11729153
- Obp56h (Odorant-binding protein 56h): (embryonic stage 16, RNA in situ); (embryonic stage 13, RNA in situ); 2 more
- Obp57c (Odorant-binding protein 57c): (third instar larval stage, in situ reporter) PMID:11729153
- Obp99a (Odorant-binding protein 99a): (third instar larval stage, in situ reporter) PMID:11729153
- onecut (onecut): (embryonic stage 15, RNA in situ); (embryonic stage 13, RNA in situ); 2 more
- qtc (quick-to-court): (embryonic stage 13, RNA in situ); (embryonic stage 14, RNA in situ); 2 more
- Rab3 (Rab3): (embryonic stage 13, RNA in situ); (embryonic stage 14, RNA in situ); 2 more
- rau (rau): (embryonic stage 13, RNA in situ); (embryonic stage 16, RNA in situ); 2 more
- Rop (Ras opposite): (embryonic stage 15, RNA in situ); (embryonic stage 16, RNA in situ); 2 more
- sens (senseless): (embryonic stage 14, RNA in situ); (embryonic stage 16, RNA in situ); 2 more
- Sgsh (N-sulfoglucosamine sulfohydrolase): (embryonic stage 15, RNA in situ); (embryonic stage 13, RNA in situ); 2 more
- shg (shotgun): (embryonic stage 16, RNA in situ); (embryonic stage 14, RNA in situ); 2 more
- ss (spineless): (embryonic stage 15, RNA in situ); (embryonic stage 13, RNA in situ); 2 more
- sv (shaven): (embryonic stage 13, RNA in situ); (embryonic stage 16, RNA in situ); 2 more
- toe (twin of eyg): (embryonic stage 13, RNA in situ); (embryonic stage 16, RNA in situ); 2 more
- VhaAC45RP (VhaAC45-related protein): (embryonic stage 16, RNA in situ); (embryonic stage 13, RNA in situ); 2 more
- Yp1 (Yolk protein 1): (embryonic stage 13, RNA in situ); (embryonic stage 15, RNA in situ); 2 more

Structure: embryonic antennal sense organ
Sense organ of the embryonic antennal segment that gives rise to the dorsal organ of the larval head. It is posterior to the embryonic brain by stage 13 and migrates ventrally and anteriorly to establish its final position, dorsal to the terminal organ, by stage 17.
Identifier: FBbt:00005568
Synonyms: embryonic dorsal organ
Parent terms: is a antennal sense organ; is a anterior ectoderm derivative; part of embryonic antennal segment
